Organism: Macaca mulatta
Source: Gene Ontology annotations
Aspect: biological process
Evidence codes: IEA electronic annotation

Genes annotated directly (1):
- LCAT (lecithin-cholesterol acyltransferase): involved in, IEA

Further genes annotated to more specific terms (1):
- ABCA1 (ATP binding cassette subfamily A member 1)

GO term: regulation of high-density lipoprotein particle assembly
Any process that modulates the frequency, rate, or extent of high-density lipoprotein particle assembly. High-density lipoprotein particle assembly is the aggregation and arrangement of proteins and lipids to form a high-density lipoprotein particle.
Identifier: GO:0090107
Parent terms: is a regulation of protein-containing complex assembly; is a regulation of multicellular organismal process
Regulates: regulates high-density lipoprotein particle assembly
Child terms with annotated genes: positive regulation of high-density lipoprotein particle assembly (1)
